Organism: Homo sapiens
Source: Harmonizome dataset DISEASES Experimental Gene-Disease Association Evidence Scores
Set type: disease
Association: gene-disease associations by integrating evidence from experimental studies
Measurement: genetic association by data aggregation from genome-wide association and other genetic association studies

Genes (15):
KITLG, TERT, SPRY4, BAK1, DMRT1, ATF7IP, ITGA4, CENPE, PCDH11X, SLC25A31, UCK2, AKAP9, EYS, ADD2, POM121L12

Gene set: testicular cancer
A male reproductive system cancer that is located_in the testicles. (Human Disease Ontology, DOID_2998)
